Disease: junctional epidermolysis bullosa with pyloric atresia
Species: Caenorhabditis elegans
Database: Alliance of Genome Resources disease annotations
Description: A junctional epidermolysis bullosa characterized by generalized blistering at birth with congenital atresia of the pylorus and rarely of other portions of the gastrointestinal tract and that has material basis in mutations in the ITGB4 or ITGA6 genes.
Identifier: DOID:0060733
Synonyms: aplasia cutis congenita with gastrointestinal atresia; Carmi syndrome; EB-PA; EB-PA-ACC; epidermolysis bullosa junctionalis with pyloric atresia; epidermolysis bullosa with pyloric atresia
Parent terms: is a autosomal recessive disease; is a ectodermal dysplasia; is a junctional epidermolysis bullosa
Evidence codes: IEA electronic annotation

Associated genes (1):
- ina-1 (Integrin alpha ina-1): implicated via orthology, IEA based on ITGA6 (Hsa)
